Gene list: PMC3025468__F11
Species: Homo sapiens
Database: Harmonizome dataset PFOCR Pathway Figure Associations 2024
Description: Compartmentalization of TNF-R1 signalling and A-SMase activation (Pathway Figure Optical Character Recognition, )
Study: PMC3025468
Link: https://pfocr.wikipathways.org/figures/PMC3025468__F11.html
Set type: pathway
Association: protein-pathway associations extracted from figures in published literature
Measurement: association by literature curation

Genes (8):
BID CASP3 CASP7 CASP9 CTSD FADD TNF TRADD
